Organism: Mus musculus
Source: TFLink, small-scale evidence

Targets (32):
- Amhr2 (anti-Mullerian hormone type 2 receptor): chromatin immunoprecipitation assay, inferred by curator [GTRD, TRRUST]; PMID 29087512, 27924024, 17420277
- Glyat (glycine-N-acyltransferase): inferred by curator [TRED]; PMID 17202159
- Nr0b1 (nuclear receptor subfamily 0, group B, member 1): inferred by curator [TRED]; PMID 17202159
- Trpv6 (transient receptor potential cation channel, subfamily V, member 6): inferred by curator [TRED]; PMID 17202159
- Amh (anti-Mullerian hormone): inferred by curator [TRED]; PMID 17202159; inferred by curator [TRRUST]; PMID 29087512, 12855602
- Mip (major intrinsic protein of lens fiber): inferred by curator [TRED]; PMID 17202159
- Vegfa (vascular endothelial growth factor A): inferred by curator [TRRUST]; PMID 22030397, 29087512
- Spry1 (sprouty RTK signaling antagonist 1): inferred by curator [TRED]; PMID 17202159
- Adamts16 (ADAM metallopeptidase with thrombospondin type 1 motif 16): chromatin immunoprecipitation assay, inferred by curator [GTRD, TRRUST]; PMID 29087512, 27924024, 23661704
- Cat (catalase): inferred by curator [TRED]; PMID 17202159
- Il10 (interleukin 10): inferred by curator [TRRUST]; PMID 20974136, 29087512
- Slc22a6 (solute carrier family 22 (organic anion transporter), member 6): inferred by curator [TRED]; PMID 17202159
- Epo (erythropoietin): inferred by curator [TRRUST]; PMID 16467207, 29087512
- Inha (inhibin alpha): inferred by curator [TRRUST]; PMID 23326390, 29087512
- Bcl2 (B cell leukemia/lymphoma 2): inferred by curator [TRED]; PMID 17202159
- Wnt4 (WNT family member 4): inferred by curator [TRRUST]; PMID 22465478, 29087512
- Snai2 (snail family zinc finger 2): inferred by curator [TRRUST]; PMID 23469079, 29087512
- Pou4f2 (POU domain, class 4, transcription factor 2): inferred by curator [TRRUST]; PMID 29087512, 12609742
- Nphs1 (nephrosis 1, nephrin): chromatin immunoprecipitation assay, inferred by curator [GTRD, TRRUST]; PMID 15579507, 15504938, 27924024, 22216009, 29087512, 16955103
- Coro1b (coronin, actin binding protein 1B): chromatin immunoprecipitation assay, inferred by curator [GTRD, TRRUST]; PMID 29087512, 27924024, 23562652
- Stim1 (stromal interaction molecule 1): inferred by curator [TRRUST]; PMID 20123987, 29087512
- Nr5a1 (nuclear receptor subfamily 5, group A, member 1): inferred by curator [TRED]; inferred by curator [TRRUST]; PMID 17202159, 29087512, 17537799
- Sdc1 (syndecan 1): inferred by curator [TRED]; PMID 17202159
- Podxl (podocalyxin-like): inferred by curator [TRED]; PMID 17202159
- Igf2 (insulin-like growth factor 2): inferred by curator [TRED]; chromatin immunoprecipitation assay, inferred by curator [GTRD, TRRUST]; PMID 17202159, 1323141, 29087512, 27924024
- Il2rb (interleukin 2 receptor, beta chain): inferred by curator [TRED]; PMID 17202159
- Pax2 (paired box 2): inferred by curator [TRED]; inferred by curator [TRRUST]; PMID 17202159, 9738017, 29087512, 7720589
- Csf1 (colony stimulating factor 1 (macrophage)): chromatin immunoprecipitation assay, inferred by curator [GTRD, TRRUST]; inferred by curator [TRED]; PMID 27924024, 29087512, 8407965, 17202159
- Nup210 (nucleoporin 210): inferred by curator [TRED]; PMID 17202159
- Slc22a8 (solute carrier family 22 (organic anion transporter), member 8): inferred by curator [TRED]; PMID 17202159
- Areg (amphiregulin): inferred by curator [TRED]; PMID 17202159
- Egr1 (early growth response 1): inferred by curator [TRED]; PMID 17202159

Transcription factor: Wt1 (WT1 transcription factor)
